Organism: Homo sapiens
Source: Harmonizome dataset Pathway Commons Protein-Protein Interactions
Set type: interacting protein
Association: protein-protein associations from low-throughput or high-throughput protein-protein interaction data
Measurement: association by data aggregation

Genes (14):
- RBX1 (ring-box 1)
- PSMD4 (proteasome 26S subunit ubiquitin receptor, non-ATPase 4)
- UBE2J1 (ubiquitin conjugating enzyme E2 J1)
- UBE2G1 (ubiquitin conjugating enzyme E2 G1)
- ELOC (elongin C)
- MARCHF6 (membrane associated ring-CH-type finger 6)
- USP20 (ubiquitin specific peptidase 20)
- CUL5 (cullin 5)
- ELOB (elongin B)
- UBC (ubiquitin C)
- USP33 (ubiquitin specific peptidase 33)
- WSB1 (WD repeat and SOCS box containing 1)
- ELAVL1 (ELAV like RNA binding protein 1)
- VCP (valosin containing protein)

Gene list: DIO2
deiodinase, iodothyronine, type II. The protein encoded by this gene belongs to the iodothyronine deiodinase family. It activates thyroid hormone by converting the prohormone thyroxine (T4) by outer ring deiodination (ORD) to bioactive 3,3',5-triiodothyronine (T3). It is highly expressed in the thyroid, and may contribute significantly to the relative increase in thyroidal T3 production in patients with Graves disease and thyroid adenomas. This protein contains selenocysteine (Sec) residues encoded by the UGA codon, which normally signals translation termination. The 3' UTR of Sec-containing genes have a common stem-loop structure, the sec insertion sequence (SECIS), which is necessary for the recognition of UGA as a Sec codon rather than as a stop signal. Alternative splicing results in multiple transcript variants encoding different isoforms. [provided by RefSeq, Jul 2008] (NCBI Entrez Gene Database, 1734)
Link: http://www.ncbi.nlm.nih.gov/gene/1734
